Organism: Homo sapiens
Source: Probes & Drugs

Targets (10):
- DRD4 (dopamine receptor D4): biochemical pActivity 5.55
- HRH1 (histamine receptor H1): biochemical pActivity 5.59
- DRD2 (dopamine receptor D2): biochemical pActivity 7.25
- ADRA2C (adrenoceptor alpha 2C): biochemical pActivity 5.42
- DRD3 (dopamine receptor D3): biochemical pActivity 6.19
- HTR2A (5-hydroxytryptamine receptor 2A): biochemical pActivity 5.51
- HTR2C (5-hydroxytryptamine receptor 2C): biochemical pActivity 5.26
- HTR6 (5-hydroxytryptamine receptor 6): biochemical pActivity 5.3
- CHRM2 (cholinergic receptor muscarinic 2): biochemical pActivity 5.25
- HTR7 (5-hydroxytryptamine receptor 7): biochemical pActivity 5.3

Compound: REMOXIPRIDE
